Gene list: gphn
Species: Homo sapiens
Database: Harmonizome dataset GeneRIF Biological Term Annotations
Description: gephyrin. This gene encodes a neuronal assembly protein that anchors inhibitory neurotransmitter receptors to the postsynaptic cytoskeleton via high affinity binding to a receptor subunit domain and tubulin dimers. In nonneuronal tissues, the encoded protein is also required for molybdenum cofactor biosynthesis. Mutations in this gene may be associated with the neurological condition hyperplexia and also lead to molybdenum cofactor deficiency. Numerous alternatively spliced transcript variants encoding different isoforms have been described; however, the full-length nature of all transcript variants is not currently known. [provided by RefSeq, Jul 2008] (NCBI Entrez Gene Database, 10243)
Set type: biological term
Association: gene-biological term associations from literature-supported statements describing functions of genes
Measurement: association by literature curation

Genes (2):
GPHN, KMT2A
